Tubulointerstitial fibrosis
Homo sapiens, DisGeNET, all sources

UMLS: C1969372
Class: Disease or Syndrome

Score 0.3 or more (1):
- TGFB1 (transforming growth factor beta 1)

Score 0.1 to 0.3 (15):
- GCLM (glutamate-cysteine ligase modifier subunit)
- TGFBI (transforming growth factor beta induced)
- MUC1 (mucin 1, cell surface associated)
- REN (renin)
- ACP5 (acid phosphatase 5, tartrate resistant)
- CLCN5 (Cl-/H+ antiporter 5)
- GBE1 (1,4-alpha-glucan branching enzyme 1)
- NPHP1 (nephrocystin 1)
- PKHD1 (PKHD1 ciliary IPT domain containing fibrocystin/polyductin)
- PTPRO (protein tyrosine phosphatase receptor type O)
- SFTPC (surfactant protein C)
- BSND (barttin CLCNK type accessory subunit beta)
- NPHP3 (nephrocystin 3)
- ANTXR1 (ANTXR cell adhesion molecule 1)
- NPHP4 (nephrocystin 4)

Score below 0.1, mostly text-mined (311):
ACTB, CCN2, SMAD3, ALB, FN1, SERPINE1, MIR21, AGT, CTNNB1, NOTCH1, STAT3, VEGFA, HAVCR1, HGF, PPARG, CCL2, SIRT1, NRK, CST3, HIF1A, IL1B, ILK, SMAD2, NR3C2, MMP2,
MMP9, NFE2L2, SPP1, TNF, VIM, MIR192, MIR29C, ADORA2A, AGTR1, AGTR2, AIF1, AKT1, ANGPT2, BCL2, BMI1, BMP7, C3, C5AR1, VPS51, CD68, DECR1, EGR1, FOXO1, GABPA, CXCL8,
IL17A, KNG1, LRP2, MDM2, MPV17, NOS3, PIK3CA, PIK3CB, PIK3CD, PIK3CG, PLG, MAPK1, PTEN, S100A4, SDC4, SNAI1, THBS1, TLR4, TP53, CRISP2, VEGFC, KL, ATG7, TXNIP, PPARGC1A,
FERMT2, MMRN1, SPZ1, NLRP3, CREB3L4, PRSS55, MIR29A, MIR34A, HOTAIR, COMMD3-BMI1, ADM, AGER, ANGPT1, APEX1, ARRB1, ATM, B2M, BDKRB1, BGN, BMP2, KLF5, C3AR1, C5, CAV1, CBS,
MS4A1, CDH1, CDK5, CDKN1A, CEBPB, CCR5, CCR6, COL1A1, CREM, CRK, MAPK14, CSF1, CTF1, CYBB, ACE, DNAH8, DNMT1, DUSP1, EFNA5, EGFR, ELAVL2, EPHB2, EPO, EPOR, F2R,
F2RL1, F10, FABP4, FHL2, FOXC1, MTOR, FUT8, GDNF, GSK3B, GSTA3, HDAC1, HNRNPD, HES1, HSPB1, HSPB2, ICAM1, ID2, IGF1, IHG1, IL1A, IL4, IL6, IL13, IL18, KRT1,
LCN2, LGALS3, LOX, LOXL2, SMAD4, MAP3K5, MMP7, MT1B, MTTP, MYC, MYD88, MYO1C, NOTCH3, DDR2, OSM, PRDX1, PARN, PAX2, CDK16, PDGFA, PDGFRB, PHB1, PKM, PLAT, PRRX1,
PPARA, PPID, PRKACG, MAPK3, MAPK8, LGMN, PTGDS, RAC1, MOK, RPS19, S100A8, SAA3P, CLEC11A, CCL5, CCL7, CXCL6, CXCL12, SFTPD, SGK1, SOAT1, SPARC, STAT1, ABCC8, MAP3K7, TBX1,
HNF1B, TDO2, TEK, TFF3, TGFBR1, NR2C2, TRPC6, TTR, TXN, UMOD, XIST, PXDN, AIMP2, CUBN, FGF23, EPX, RASAL1, CUL3, PLPP3, SOCS1, TNFRSF10D, KAT2B, NR1I2, APLN, SPHK1,
HSPB3, MAP3K14, SOCS3, SLC33A1, MSC, NREP, GRAP2, ATG5, ADAMTS1, RAPGEF5, ZEB2, TLK1, PPIF, TRAP1, TFG, NOD1, GPNMB, MAD2L2, FST, AHSA1, LEFTY1, IMMT, PTGDR2, CILK1, ATF6,
SIRT2, SIRT3, MLYCD, TPSD1, CD2AP, IL17RA, DIANPH, RNF19A, POLDIP2, DKK3, INTU, HPGDS, RGCC, ANGPT4, IMMTP1, KRT20, RHOF, THG1L, ELP2, PBK, PNPLA2, MRTFA, ACE2, SAV1, NOD2,
CDK15, COLEC11, SLC52A2, RNF34, COL18A1, SESN2, ABCC11, IL33, NIBAN1, LAYN, PWAR1, NRG4, FFAR4, MIR130B, MIR132, MIR181A2, MIR184, MIR199A1, MIR199A2, MIR216A, MIR22, MIR27A, MIR29B1, MIR29B2, MIR30C1,
MIR30C2, MIR30E, MIR93, MIR342, MIR382, MIR376B, LINC00963, PGR-AS1, LOC102724560, PERCC1, SIRT1-AS
